IRF8 (human)
Homo sapiens, Enrichr library TRANSFAC and JASPAR PWMs

Set type: genes with a predicted binding motif of a transcription factor near the promoter
Resource: http://jaspar.genereg.net/html/DOWNLOAD/

Genes (1549):
MARCHF8 AADACL3 ABCA12 ABCA5 ABCB5 ABCC1 ABCC3 ABCD1 ABHD16A ABHD16B ABI1 ABL1 ACAA1 ACADS ACBD4 ACKR3 ACOT2 ACOT9 ACP2 ACSL5 ACSS2 ACSS3 ACTG2 ACTL6A ADAMTS12
ADAMTSL3 ADAP2 ADAT2 ADGRB3 ADGRE1 ADGRG1 ADGRG2 ADGRG4 ADM2 ADPRM AFG1L AGR3 AGXT AIF1 AIPL1 AK5 AK9 AKAP11 AKAP19 AKIRIN2 ALDH1B1 ALDH3A2 ALDH4A1 ALG3 ALKBH2
ALOX5AP AMELY AMIGO2 AMMECR1 AMOTL1 AMPD1 AMY2B ANG ANGPT2 ANGPTL4 ANGPTL6 ANKAR ANKFY1 ANKMY1 ANKRD33B ANKS1B ANO6 ANXA2R AOAH AP3B2 AP3S1 APBA1 APCDD1L APLP1 APOBEC3H
APOBEC4 APOBR APOC2 APRG1 APTX AQP2 AQR ARHGAP1 ARHGAP15 ARHGAP23 ARHGAP27 ARHGAP45 ARHGAP5 ARHGAP6 ARHGAP9 ARHGDIB ARHGDIG ARHGEF17 ARHGEF40 ARL11 ARL15 ARL5B ARMC3 ARPC2 ARPP21
ARSJ ART5 ASF1A ASIC4 ASPG ASPH ASRGL1 ASTN1 ASXL2 ATF3 ATF6 ATF7IP2 ATN1 ATP2A3 ATP2C1 ATP5IF1 ATP5PB ATP6V1H ATPSCKMT ATXN1L ATXN7 ATXN7L3 AURKAIP1 AUTS2 AVPI1
B2M B3GALNT1 B3GNT2 B4GALT7 BAG1 BAG3 BAGE2 BAGE3 BAGE5 BAHD1 BBC3 BBOX1 BBS4 BCAP31 BCCIP BCL2A1 BCL6 BET1L BEX3 BIRC2 BLCAP BMP2 BPIFA2 BRCA1 BRD10
BRD2 BRD7 BRDT BRF2 BTN1A1 BUD31 C10orf71 C12orf71 C16orf54 C18ORF21 C19orf18 C1orf35 C1orf52 C1QB C1QC C1QTNF1 C21orf58 C2CD2 C3AR1 C4A C4B C5orf63 C8orf44-SGK3 C9orf43 C9orf78
CA10 CABP1 CACNG4 CAGE1 CALCR CALHM4 CAMK2G CAMTA2 CANT1 CAP1 CAPN6 CARD17P CARD19 CARD8 CARF CARHSP1 CARINH CARMIL1 CASP1 CASQ1 CAV3 CAVIN3 CBL CBLB CBX6
CBY3 CCAR1 CCDC112 CCDC127 CCDC13 CCDC136 CCDC15 CCDC158 CCDC28A CCDC68 CCDC7 CCL19 CCN3 CCNF CCNG2 CCR3 CCR6 CCT6B CD164 CD33 CD34 CD37 CD8B CDC7 CDCA5
CDH11 CDK1 CDK13 CDK5RAP2 CDK6 CDKL5 CDKN2A CDKN2B CDO1 CEACAM3 CEACAM4 CEACAM7 CEBPG CELF4 CEMIP CENPH CENPL CENPN CEP120 CEP15 CEP44 CEP76 CEP95 CERS6 CFAP119
CFAP20 CFAP206 CFAP221 CFAP276 CFAP57 CFAP58 CFAP91 CFHR1 CFHR2 CHCHD7 CHD3 CHEK1 CHGB CHM CHMP1B CHMP2A CHMP4B CHN1 CHODL CHRNA3 CHRNA7 CHST2 CISD1 CKS1B CKS2
CLC CLDN10 CLDN2 CLEC11A CLEC1A CLEC4A CLIC5 CLUL1 CLVS1 CMIP CMTM7 CNN3 CNOT1 CNTD1 CNTFR CNTNAP1 CNTNAP2 CNTROB COG4 COL2A1 COL4A1 COL8A1 COMMD6 COMMD8 COPB1
COPS2 COQ6 COX10 COX7A2 COX7C COX8C CPEB1 CPXM2 CREB5 CREM CRIM1 CRMP1 CRTC2 CRYL1 CSE1L CSNK2B CST1 CSTF2T CTF1 CTNND1 CTRB2 CTSC CTXN2 CUL3 CUX1
CXCL10 CXCL6 CXCR2 CXCR3 CXXC5 CYFIP2 CYP2A13 CYP2A6 CYP2A7 CYP2E1 CYTH4 DACH1 DBF4B DBNL DCAF11 DCAF4 DCAF6 DCBLD2 DCHS2 DCK DCTPP1 DCUN1D3 DDO DDX20 DDX24
DDX55 DDX59 DDX60L DEFB123 DET1 DFFA DGCR2 DGKA DGKZ DHFR DHFR2 DHRS9 DHX30 DHX8 DIPK1C DIPK2A DLC1 DMD DMTN DNAAF11 DNAAF19 DNAJC13 DNAJC14 DNAJC6 DNASE1
DNM3 DOK4 DOK6 DOP1B DPM3 DPY19L3 DR1 DRC1 DRC11 DRC4 DRC8 DRD1 DRP2 DSC3 DSCC1 DSEL DST DTX2 DTYMK DXO DYDC1 DYNC2LI1 DYNLT2 DZIP3 E2F4
E2F8 ECE1 ECE2 ECSIT ECT2 EDEM2 EEF1AKMT3 EEF1E1 EFCAB7 EFNA4 EFR3A EGR1 EGR2 EHBP1L1 EHD1 EIF2A EIF4A1 EIF4A2 EIF4E1B EIF4E2 EIF4ENIF1 ELAC2 ELF4 ELK1 ELP2
ELP3 EMB EMC3 EMC9 EME1 EMP3 ENDOU ENDOV ENOX1 ENPP3 ENPP6 ENTHD1 ENTR1 ENTREP3 EPHA1 EPHB1 EPHX3 EPN2 ERCC4 ERICH5 ERP44 ESR1 ESRP2 EXOC3L1 EXOC7
EXOSC3 EXOSC4 EYA2 F11R FAAH FAAP100 FABP3 FAF1 FAM111A FAM131B FAM169BP FAM170A FAM199X FAM217B FASTKD5 FAXDC2 FBLN1 FBXL17 FBXL19 FBXL4 FBXO11 FBXO24 FBXO30 FBXO38 FCER1G
FCF1 FCGR1A FCGR2B FCGR2C FCHO1 FCSK FDFT1 FDXR FEV FFAR3 FGFR1 FGL2 FHL1 FILIP1L FKBP14 FKTN FLCN FLI1 FLNC FLYWCH2 FNDC3B FNDC5 FOXA3 FOXF1 FOXJ3
FOXL2NB FOXM1 FOXN2 FOXP1 FOXP2 FOXP3 FREM1 FRG2C FRMD6 FSHB FTHL17 FXYD2 FXYD3 FXYD7 FYB1 FYN FZD2 G6PC2 GAB1 GABRA4 GABRG2 GAL3ST3 GALE GALK2 GALNS
GALNT14 GALNT6 GAS6 GAS7 GBX2 GCAT GCNT2 GCNT3 GDAP1 GDF7 GFPT2 GGT7 GH1 GHRL GIMAP1 GJA1 GJA5 GJB6 GLB1L3 GLCE GLT8D1 GMPPA GNAT1 GNG12 GOLT1B
GORASP1 GOSR1 GOSR2 GP1BA GPANK1 GPR108 GPR137 GPR19 GPR52 GPS2 GPSM3 GPX4 GRB10 GRB2 GRIPAP1 GRK3 GRK5 GRM1 GRM8 GRPEL1 GSN GSTCD GSTO1 GTPBP8 GUCY2D
GULP1 GXYLT1 H2BW2 H3C14 H4C16 HBEGF HCLS1 HDAC3 HEATR4 HECTD2 HECW2 HELLS HEPH HES1 HFE HILPDA HIP1 HIVEP1 HLA-DMA HLA-DMB HLA-DQB1 HLA-E HLF HMGN2 HNF1B
HNRNPA0 HNRNPA1 HNRNPLL HOXA2 HOXC10 HPCAL1 HSCB HSD17B4 HSF5 HSPH1 HTR7 HYCC2 HYPK IBA57 ICAM1 ICE1 ICOSLG ID2 ID4 IFI27 IFI30 IFI44 IFI6 IFIT1 IFNA1
IFNA13 IFNAR2 IFNB1 IFNL1 IFNL2 IFT27 IFT43 IFT88 IGF2BP2 IGFBP3 IGFBP6 IK IKZF3 IL16 IL18BP IL1B IL31RA IL32 IL36G IL38 IL5RA IL7 ILF3 ILK ILKAP
ILRUN IMPA1 INA ING1 INPP5B INSC INTS5 INTS6 IPCEF1 IQSEC1 IRAG1 IRF4 IRF5 IRF8 ISG15 ISL1 ISY1 ISY1-RAB43 ITGA10 ITGA9 ITGB1BP1 ITGB1BP2 ITGB3 ITGB8 ITPKA
IVL JAG1 JAK2 JDP2 JPH2 KAT8 KCNA1 KCNAB2 KCNB1 KCND2 KCNJ13 KCNJ4 KCNK10 KCNK15 KCNN3 KCTD10 KDM8 KEL KIAA0232 KIAA1549 KICS2 KIF11 KIF1B KIF9 KLHDC1
KLHDC9 KLHL13 KLHL27 KLHL33 KLHL42 KLHL5 KLHL7 KNOP1 KNSTRN KPNA4 KRABD4 KRT10 KRT12 KRT13 KRT6C KRTAP5-1 KRTAP9-4 L3MBTL3 LAMA3 LAMP2 LAMP5 LANCL2 LARP1 LBH LBP
LCAT LCN1 LDB1 LDHA LDHB LDLRAD4 LEMD1 LENG1 LGALS16 LHFPL4 LILRA2 LILRA4 LILRB3 LILRB4 LIMS2 LINC03042 LLGL2 LMNA LMO2 LOC154872 LOX LOXL3 LPAR1 LPCAT4 LPGAT1
LRAT LRCH1 LRFN5 LRIG2 LRRC15 LRRC23 LRRC32 LRRC70 LRRC8D LRTOMT LSAMP LSM4 LSM5 LTBP1 LY6K LY86 LYPD1 LYRM1 LYRM4 LYSMD1 LZTS2 M6PR MAB21L2 MACC1 MACO1
MAGEA4 MAGED4B MAGI3 MAP1LC3B MAP3K14 MAP4K3 MAP7D1 MAPK7 MATR3 MAZ MBL2 MBOAT7 MBTPS2 MCAT MCHR2 MCM2 MCM8 MCOLN1 MDC1 MDGA1 MDM4 MEAF6 MECOM MED14 MED30
MED4 MEF2C MEGF10 MEIS2 MESP1 METRNL METTL25B MID1 MIF4GD MINK1 MINPP1 MIPEP MIPOL1 MIR1915HG MIR646HG MIX23 MKRN3 MKS1 MLLT3 MME MMGT1 MMP16 MMP19 MMP25 MMP27
MNT MOB3C MOCS3 MORN1 MPZL1 MR1 MROH2B MROH6 MRPL12 MRPL18 MRPL24 MRPL32 MRPL44 MRPL49 MRPL51 MRPS12 MRPS16 MRPS18A MRPS23 MRPS24 MRPS30 MRPS35 MS4A13 MS4A6A MSL1
MSX2 MTCL3 MTRES1 MVP MXRA8 MYL12B MYNN MYO10 MYO1C MYO6 MYOD1 NAA35 NAALADL2 NAPG NAT2 NAXD NBEA NCAPD2 NCKAP1L NCOR2 NDP NDRG4 NDUFA12 NDUFA13 NDUFA8
NDUFAF3 NDUFB6 NDUFB9 NDUFS7 NDUFV1 NEBL NECAP2 NEDD4L NELL2 NEMP1 NETO1 NFU1 NHSL3 NIPBL NKAIN2 NKAPL NKX2-4 NLRP1 NLRP10 NLRP12 NLRP3 NMB NMI NNT NOX5
NPHP3 NR1D1 NR1D2 NR2E1 NR4A1 NR6A1 NRARP NRF1 NRXN1 NSD1 NT5DC2 NTNG1 NTRK3 NUDT21 NUMB NUP42 NUP62 NUPR1 NUSAP1 NXT1 NXT2 NYAP1 NYAP2 OAS2 OAZ3
OBI1 ODAD2 ODAD3 OGDHL OGFOD1 OPCML OPHN1 OPN3 OR10H2 OR2L13 OR3A2 OR52B4 OR52I2 ORC5 OS9 OSBP OSBPL1A OSCP1 OTUD4 OTX1 OVGP1 OXLD1 P2RY13 PABIR3 PACC1
PACSIN2 PACSIN3 PADI3 PAFAH1B2 PALLD PALS2 PAPLN PAQR5 PARD3 PARP14 PASK PBX1 PCBP4 PCCA PCDH1 PCDH19 PCDH7 PCDH8 PCDHA6 PCDHAC1 PCED1A PCK1 PCNT PCSK1 PCSK4
PCSK5 PCYT2 PDE11A PDE12 PDE1A PDE3A PDE4B PDE4D PDE5A PDF PDK1 PDLIM7 PDZD4 PDZD7 PDZK1 PEG10 PEG3 PERP PEX11B PEX5 PEX5L PFKM PGAP4 PGM1 PGS1
PHF11 PHF23 PHKG1 PHLDB1 PHOSPHO1 PHYHIPL PIK3CA PIK3R5 PIN4 PKD1L1-AS1 PKD2L1 PKHD1L1 PKN1 PKNOX2 PLCD3 PLCH1 PLEK PLEKHB1 PLEKHG7 PLEKHM1 PLEKHM2 PLG PLGLB1 PLGLB2 PLGRKT
PLOD3 PLTP PLXDC1 PMFBP1 PMPCA PNLDC1 PNPLA4 PNPLA6 POGLUT1 POGZ POLG2 POR POU4F1 POU4F2 PPARD PPARGC1A PPIG PPIP5K1 PPM1M PPME1 PPP1CB PPP1R16B PPP1R42 PPP2R5C PPP3R1
PRAMEF1 PRAMEF12 PRAMEF13 PRAMEF2 PRB3 PRB4 PRDM8 PREX2 PRG3 PRG4 PRH2 PRIMPOL PRKAG1 PRKAG2 PRKCD PRKG1 PROCA1 PROSER1 PRR11 PRR7 PRRX1 PRSS54 PSMA6 PSMB3 PSMB4
PSMB5 PSMC3IP PSMC5 PSMD14 PSMG4 PTAFR PTBP1 PTGER4 PTGES2 PTH PTPDC1 PTS PUF60 PUS1 PWP1 PXYLP1 QSER1 RAB11FIP4 RAB15 RAB20 RAB28 RAB4B RAB6A RAD23A RAD23B
RAD51C RADX RAMAC RAP1GDS1 RAP2A RARS1 RARS2 RASIP1 RASL10A RASSF5 RBM17 RBM19 RBM34 RBSN RCHY1 RECQL REDIC1 RELN RFK RGL4 RGPD1 RGS3 RGS6 RHBDD2 RHCE
RHOBTB2 RHOBTB3 RIC8A RIMBP2 RIMS2 RIOX2 RLIM RMI2 RNASE1 RNASE4 RNASEH1 RNASEH2B RNF180 RNF181 RNF2 RNF31 RNF40 RNF41 RNPC3 ROCK2 ROPN1 RPE RPL17 RPL17-C18orf32 RPL22
RPL24 RPL28 RPL29 RPL30 RPL35 RPL41 RPL5 RPS12 RPS14 RPS15 RPS21 RPS27 RPS4Y1 RPS6 RPS7 RPTN RSAD2 RTCB RTL3 RTL8A RTN1 RUMY1 RUMY2 RUMY4 RUSC1
RUSC1-AS1 S1PR3 SAA1 SAP25 SAT1 SATB2 SBF2 SC5D SCAMP3 SCARB1 SCARF1 SCFD1 SCGB3A1 SCGB3A2 SCIMP SCN4A SCNN1G SCOC SCP2 SDF4 SEC62 SEL1L SEL1L3 SEMA6A SEMA7A
SENP8 SEPHS2 SERP2 SERPINA7 SERPINB8 SERPINF2 SETD1B SF3A3 SF3B2 SF3B5 SFI1 SGSM1 SH3BP5 SH3YL1 SHANK2 SHISA9 SIAH2 SIGLEC14 SIGLEC7 SINHCAF SIRT1 SIRT6 SIRT7 SIX2 SLA
SLC12A4 SLC13A4 SLC17A2 SLC1A3 SLC22A2 SLC23A2 SLC25A32 SLC25A6 SLC29A4 SLC35A2 SLC35E1 SLC38A10 SLC38A6 SLC39A13 SLC39A9 SLC41A1 SLC43A3 SLC45A3 SLC5A3 SLC67A2 SLC6A17 SLC6A4 SLC8A1 SLC9A6 SLC9B1
SLCO3A1 SLFN11 SLFN12 SMAD2 SMAD3 SMARCA1 SMIM11 SMIM21 SMIM8 SMYD2 SNCA SNIP1 SNORC SNRNP35 SNRPE SNRPG SNX13 SOHLH1 SORBS1 SOX13 SP140 SPATA31F1 SPATA4 SPATA45 SPC25
SPDYE6 SPIN3 SPINK1 SPINT2 SPMIP4 SQOR SREK1 SRRM2 SRRT SRSF1 SRSF12 SRSF6 SST SSTR1 SSUH2 ST18 ST8SIA5 STAMBP STAT6 STK31 STON1-GTF2A1L STX12 STX16 SULF2 SULT1A1
SUPT20H SUPT5H SUSD5 SYBU SYDE1 SYK SYMPK SYNCRIP SYNGR4 SYNPO2 SYT3 SYT7 SYVN1 SZRD1 TAC1 TACC1 TADA3 TAF5L TAF7L TAGLN TAP2 TARBP2 TARS3 TAS2R43 TAX1BP3
TBC1D19 TBC1D5 TBL1Y TBX22 TCF20 TCF23 TCF24 TCF7L1 TCF7L2 TCHHL1 TCIM TCP1 TDG TEP1 TESPA1 TET2 TEX101 TEX14 TEX55 TFAP2A TGDS TGIF1 TGIF2-RAB5IF THAP2 THAP5
THAP7 THBD THNSL1 THRAP3 THSD7A THUMPD3 TIAL1 TICAM2 TIGD2 TIMM17A TIMM23 TJAP1 TJP1 TLDC2 TLE6 TM2D3 TM4SF1 TM4SF20 TMBIM6 TMC1 TMCC1 TMED5 TMEM128 TMEM130 TMEM132E
TMEM143 TMEM144 TMEM150A TMEM165 TMEM168 TMEM186 TMEM263 TMEM273 TMEM39A TMEM62 TMEM63B TMEM87A TMF1 TMPRSS15 TMTC4 TNFAIP1 TOR1AIP2 TP73 TPBG TPH2 TPMT TRAPPC1 TRAPPC14 TRAPPC3L TRHR
TRIM34 TRIM39 TRIM39-RPP21 TRIM44 TRIM55 TRIM69 TRIP10 TRMT6 TROAP TRPV1 TSEN34 TSG101 TSGA10 TSPAN11 TSPAN2 TSPAN4 TSPYL1 TSR1 TTC22 TTC28 TTC9B TTYH1 TUSC2 TUT1 TVP23B
TXNDC9 TXNIP TYMSOS U2AF1 UBA2 UBAP2 UBE2A UBE2D1 UBE2H UBE2W UBE3B UBE4A UBE4B UBL7 UBN1 UBOX5 UBXN10 UBXN11 UNC80 UNG UQCC5 UQCR10 UQCRC2 UQCRQ UROS
USH1G USP1 USP12 USP4 USP6 UTP15 VAC14 VANGL1 VCAM1 VCAN VDAC2 VDR VEGFD VEZT VGLL4 VIM VPS13C VPS16 VPS37C VPS54 VPS8 VSTM2L WASL WDFY3 WDFY4
WDR3 WDR89 WDR90 WDR91 WIPF2 WNT2B WRAP53 WWC1 WWP2 XG XKR7 XRCC3 XRCC4 XRCC6 ZBBX ZBED3 ZBTB18 ZBTB43 ZC3H10 ZC3H8 ZDHHC6 ZEB1 ZFHX3 ZFHX4 ZFP36L1
ZFPL1 ZFYVE1 ZGLP1 ZIC4 ZMAT5 ZMYM5 ZMYM6 ZNF101 ZNF132 ZNF174 ZNF185 ZNF2 ZNF207 ZNF22-AS1 ZNF221 ZNF226 ZNF257 ZNF286A ZNF287 ZNF324B ZNF333 ZNF345 ZNF397 ZNF398 ZNF408
ZNF41 ZNF415 ZNF425 ZNF44 ZNF474 ZNF48 ZNF513 ZNF577 ZNF579 ZNF582 ZNF597 ZNF616 ZNF641 ZNF662 ZNF667 ZNF688 ZNF69 ZNF692 ZNF695 ZNF696 ZNF7 ZNF71 ZNF763 ZNF804A
